Relations of Homo sapiens ITPK1 in curated interaction databases, through Pathway Commons

ITPK1 interacts with AIMP2 (BioGRID) [PMID 35831314]; CCT6B (BioGRID) [PMID 33961781]; CDC5L (IntAct/BioGRID) [PMID 20467437]; COPS8 (HPRD) [PMID 12324474]; CREBBP (IntAct/DIP) [PMID 22308441]; CRYZL1 (IntAct/BioGRID) [PMID 26186194, 28514442, 33961781]; CUL3 (BioGRID) [PMID 35563538]; DNAAF5 (BioGRID) [PMID 26344197]; GPS1 (BioGRID/HPRD) [PMID 12324474]; HMGCS1 (BioGRID) [PMID 35831314]; HNRNPL (BioGRID) [PMID 28611215]; INPP4B (BioGRID) [PMID 35831314]; JUN (BioGRID) [PMID 12324474]; LIPA (BioGRID) [PMID 35831314]; MAPK1 (BioGRID) [PMID 26344197]; MOV10 (BioGRID) [PMID 22658674]; NFKBIA (BioGRID) [PMID 12324474]; NR2C2 (BioGRID) [PMID 30463901]; P2RY10 (BioGRID) [PMID 33961781]; PLEKHA4 (BioGRID) [PMID 31091453]; PRNP (IntAct/BioGRID) [PMID 29791485]; RAF1 (IntAct) [PMID 37045861]; RPS27A (DIP) [PMID 22308441]; SCN2B (IntAct/BioGRID) [PMID 26186194, 28514442, 33961781]; SIRT1 (IntAct/DIP) [PMID 22308441].
ITPK1 interacts with TACSTD2 (BioGRID) [PMID 33961781]; TIPARP (BioGRID) [PMID 35439318]; TP53 (BioGRID) [PMID 12324474]; TRAC (IntAct/BioGRID) [PMID 26186194, 28514442, 33961781]; TRAF2 (IntAct/BioGRID/HPRD) [PMID 16189514]; TRIM25 (BioGRID) [PMID 29117863]; TRIM67 (BioGRID) [PMID 36215168]; UBA52 (DIP) [PMID 22308441]; UBB (DIP) [PMID 22308441]; UBC (IntAct/DIP) [PMID 22308441].